LINC02209
Homo sapiens, Enrichr library lncHUB lncRNA Co-Expression

Set type: genes whose expression correlates most with the named gene across public RNA-seq samples
Resource: https://amp.pharm.mssm.edu/lnchub/

Genes (100):
MINAR2, CCT8L2, DEFB116, USP17L27, OR12D3, ZIM3, OR2F2, OR51V1, OR52M1, ADAM30, KRTAP6-3, OR10G3, IQCF2, OR10C1, OR11L1, OR1A1, OR51Q1, CIMAP1A, OR10K1, PRR23B, OR1N2, USP17L24, ACTRT1, OR4X1, OR5L2,
PROP1, OR8K1, OR4C13, FAM236C, OR5K3, USP17L21, DGKZ, OR1S1, SCN10A, OR4K5, USP17L15, USP17L22, OR2T27, OR10AG1, DEFB107B, OR14J1, FAM186A, OR8I2, OR4D9, USP17L30, SPATA45, USP17L25, LRTM3, OR4C12, USP17L13,
USP17L17, OR10J5, USP17L28, OR4D11, CDCP2, SLC36A3, OR1A2, CCDC73, PRAMEF18, OR4C5, OR5AS1, OR2M7, KLF18, MGAT4D, USP17L10, OR4K14, TAS2R16, OR4D5, CLDND2, OR6K6, ZCCHC13, OR52B2, OR9Q2, OR1S2, OR5AR1,
CATSPER4, OR5K4, USP17L12, OR8B12, USP17L5, USP17L18, OR5W2, TRIM75, OR6Q1, OR8U3, ELOA3DP, USP17L19, USP17L11, OR8H2, ANKRD30BL, USP17L20, OR52A1, CBLL2, IFNA4, USP17L29, OR13C8, C20orf173, USP17L26, TAS2R39, USP17L23
